Organism: Homo sapiens
Source: HGNC gene groups

Members (4):
MIR1244-1 MIR1244-2 MIR1244-3 MIR1244-4

Gene group: MicroRNA MIR1244 family (MIR1244)
References: PMID:26355845.
Identifier: HGNC group 1861
Parent terms: subgroup of MicroRNAs (MIR)
